plasma membrane raft
Candida tropicalis MYA-3404, Gene Ontology annotations

A membrane raft that is part of the plasma membrane.

Identifier: GO:0044853
Parent terms: is a membrane raft; is a plasma membrane region
Child terms with annotated genes: eisosome membrane domain/MCC (1)
Aspect: cellular component
Evidence codes: IEA electronic annotation

Genes annotated directly (2):
- FMP45 (Fmp45p): located in, IEA
- SUR7 (Sur7p): located in, IEA

Further genes annotated to more specific terms (1):
- CTRG_01589 (non-specific serine/threonine protein kinase)
